GO term: sodium:potassium:chloride symporter activity
Species: Danio rerio
Database: Gene Ontology annotations
Description: Enables the transfer of a solute or solutes from one side of a membrane to the other according to the reaction: Na+(out) + K+(out) + Cl-(out) = Na+(in) + K+(in) + Cl-(in).
Identifier: GO:0008511
Synonyms: sodium/potassium/chloride symporter activity
Parent terms: is a potassium:sodium symporter activity; is a sodium:chloride symporter activity; is a potassium:chloride symporter activity
Aspect: molecular function
Evidence codes: IBA biological aspect of ancestor

Genes annotated directly: enables, IBA (5):
- slc12a1 (solute carrier family 12 member 1)
- slc12a10.2 (solute carrier family 12 member 10, tandem duplicate 2)
- slc12a10.3 (solute carrier family 12 member 10, tandem duplicate 3)
- slc12a2 (solute carrier family 12 member 2)
- slc12a3 (solute carrier family 12 member 3)
